Organism: Homo sapiens
Source: Harmonizome dataset DisGeNET Gene-Phenotype Associations
Set type: phenotype
Association: gene-phenotype associations curated from genetic association studies
Measurement: genetic association by data aggregation from genome-wide association and other genetic association studies

Genes (4):
- CHRM4 (cholinergic receptor muscarinic 4)
- COMT (catechol-O-methyltransferase)
- MAP6 (microtubule associated protein 6)
- RTN4R (reticulon 4 receptor)

Set: Schizophrenia
A major psychotic disorder characterized by abnormalities in the perception or expression of reality. It affects the cognitive and psychomotor functions. Common clinical signs and symptoms include delusions, hallucinations, disorganized thinking, and retreat from reality.. A severe emotional disorder of psychotic depth characteristically marked by a retreat from reality with delusion formation, HALLUCINATIONS, emotional disharmony, and regressive behavior. (Experimental Factor Ontology, EFO_0000692)
Link: https://www.disgenet.org/browser/0/1/0/C0525046
